acute lymphoblastic leukemia
Homo sapiens, Rat Genome Database disease ontology annotations

A acute leukemia that is characterized by over production of lymphoblasts.

Identifier: DOID:9952
Synonyms: acute lymphoblastic leukaemia; acute lymphoblastic leukemia, adult; acute lymphoblastic leukemia, L1; acute lymphoblastic leukemia, L2; acute lymphoblastic leukemia, Philadelphia-positive; acute lymphocytic leukaemia
Parent terms: is a acute leukemia
Child terms with annotated genes: childhood acute lymphocytic leukemia (3); B-cell acute lymphoblastic leukemia (115); T-cell acute lymphoblastic leukemia (91); adult acute lymphocytic leukemia (2); Acute Lymphoblastic Leukemia, with Lymphomatous Features (1)
Evidence codes: EXP inferred from experiment; IAGP association of genotype and phenotype; IDA direct assay; IEP expression pattern; ISO sequence orthology; ISS sequence or structural similarity

Genes annotated directly (127):
- TERT (telomerase reverse transcriptase): IAGP PMID:23066086; IEP PMID:15621763
- SLC19A1 (solute carrier family 19 member 1): EXP from CTD PMID:17255265
- F3 (coagulation factor III, tissue factor): IEP PMID:8429686
- GPX1 (glutathione peroxidase 1): IDA PMID:24698347 | treatment, IDA PMID:17317918
- GNB1 (G protein subunit beta 1): EXP from CTD; IAGP from OMIM; IAGP from ClinVar PMID:25485910; 2 more
- HLA-DQA1 (major histocompatibility complex, class II, DQ alpha 1): IAGP PMID:9744491
- FGA (fibrinogen alpha chain): IEP PMID:25317080
- FAS (Fas cell surface death receptor): IEP PMID:9711907 | disease progression, IEP PMID:10500800
- NSUN2 (NOP2/Sun RNA methyltransferase 2): IAGP from ClinVar PMID:25741868
- FLT3 (fms related receptor tyrosine kinase 3): EXP from CTD; IAGP from ClinVar; IAGP from OMIM; 1 more
- HFE (homeostatic iron regulator): IAGP PMID:10627122; IAGP PMID:17107905
- ATRX (ATRX chromatin remodeler): IAGP from ClinVar PMID:25741868
- TM9SF2 (transmembrane 9 superfamily member 2): IEP PMID:12730115
- CASP8 (caspase 8): EXP from CTD PMID:22010212
- DNTT (DNA nucleotidylexotransferase): IEP PMID:7020399
- MEFV (MEFV innate immunity regulator, pyrin): susceptibility, IAGP PMID:22942567
- TYMS (thymidylate synthetase): treatment, IAGP PMID:25007187
- ABCC2 (ATP binding cassette subfamily C member 2): treatment, IAGP PMID:24404132; IAGP PMID:25007187
- EHMT2 (euchromatic histone lysine methyltransferase 2): EXP from CTD PMID:32889036
- IRF4 (interferon regulatory factor 4): IAGP PMID:19897031
- PON1 (paraoxonase 1): susceptibility, IAGP PMID:22976839
- HDAC1 (histone deacetylase 1): disease progression, IEP PMID:23948281
- TCF3 (transcription factor 3): EXP from CTD PMID:26214592
- BCR (BCR activator of RhoGEF and GTPase): EXP from CTD; IAGP from OMIM; IAGP from ClinVar PMID:25741868
- CYP1A1 (cytochrome P450 family 1 subfamily A member 1): susceptibility, IAGP PMID:22964275; IAGP PMID:23725389
- PRDM14 (PR/SET domain 14): EXP from CTD PMID:19043588
- RHOG (ras homolog family member G): IAGP from ClinVar PMID:9614181
- KDM6A (lysine demethylase 6A): severity, IAGP PMID:22377896
- KRAS (KRas proto-oncogene, GTPase): IAGP PMID:17910045 | disease progression, IAGP PMID:25917266
- GSTP1 (glutathione S-transferase pi 1): disease progression, IAGP PMID:10666194 | susceptibility, IAGP PMID:15738600
- GSTM1 (glutathione S-transferase mu 1): disease progression, IAGP PMID:10666194 | susceptibility, IAGP PMID:14607752; IAGP PMID:15738600
- CCND1 (cyclin D1): IEP PMID:22391157
- ABL1 (ABL proto-oncogene 1, non-receptor tyrosine kinase): EXP from CTD PMID:11984797
- XRCC1 (X-ray repair cross complementing 1): EXP from CTD PMID:21983886; IAGP PMID:19101034 | susceptibility, IAGP PMID:21983886
- TPMT (thiopurine S-methyltransferase): treatment, IAGP PMID:17164697; IAGP PMID:22009189
- EHMT1 (euchromatic histone lysine methyltransferase 1): EXP from CTD PMID:32889036
- DNMT3A (DNA methyltransferase 3 alpha): treatment, IAGP PMID:25242092
- ARID5B (AT-rich interaction domain 5B): EXP from CTD PMID:19684603
- HDAC2 (histone deacetylase 2): disease progression, IEP PMID:23948281
- P2RY8 (P2Y receptor family member 8): EXP from CTD PMID:19838194
- IKZF2 (IKAROS family zinc finger 2): EXP from CTD PMID:23334668
- CAST (calpastatin): IEP PMID:11264179
- MTHFR (methylenetetrahydrofolate reductase): EXP from CTD PMID:16706930 | disease progression, IAGP PMID:19923983 | treatment, IAGP PMID:21644011
- NOS3 (nitric oxide synthase 3): disease progression, IAGP PMID:20510681 | susceptibility, IAGP PMID:23922896
- CEBPE (CCAAT enhancer binding protein epsilon): EXP from CTD PMID:19684604
- TCN2 (transcobalamin 2): IEP PMID:8754152
- CYBA (cytochrome b-245 alpha chain): IEP PMID:19222940
- TAL2 (TAL bHLH transcription factor 2): EXP from CTD; IAGP from OMIM
- NQO1 (NAD(P)H quinone dehydrogenase 1): EXP from CTD PMID:11774269; IAGP PMID:11774269; IAGP PMID:18444911
- HDAC4 (histone deacetylase 4): treatment, IEP PMID:23948281
- CYP2E1 (cytochrome P450 family 2 subfamily E member 1): EXP from CTD PMID:11774269
- GSTT1 (glutathione S-transferase theta 1): disease progression, IAGP PMID:10666194 | susceptibility, IAGP PMID:14607752
- GATA3 (GATA binding protein 3): EXP from CTD PMID:35115686
- CSPG4 (chondroitin sulfate proteoglycan 4): severity, IEP PMID:8562939
- MYC (MYC proto-oncogene, bHLH transcription factor): disease progression, IEP PMID:25784651
- CD86 (CD86 molecule): severity, IEP PMID:24283754
- CSF3 (colony stimulating factor 3): treatment, IDA PMID:9250830
- IDH1 (isocitrate dehydrogenase (NADP(+)) 1): EXP from CTD PMID:22674224
- TYR (tyrosinase): IAGP from ClinVar PMID:25577957
- NRAS (NRAS proto-oncogene, GTPase): disease progression, IAGP PMID:25204082
- GFI1B (growth factor independent 1B transcriptional repressor): IEP PMID:19360458
- CYP1B1 (cytochrome P450 family 1 subfamily B member 1): EXP from CTD PMID:22674224
- CYP2D6 (cytochrome P450 family 2 subfamily D member 6 (gene/pseudogene)): susceptibility, IAGP PMID:11037802; IAGP PMID:19593802
- GSR (glutathione-disulfide reductase): IEP PMID:24191316
- ERCC2 (ERCC excision repair 2, TFIIH core complex helicase subunit): IAGP PMID:21987080
- ENG (endoglin): disease progression, IEP PMID:17572488
- NBN (nibrin): EXP from CTD; IAGP from OMIM; IAGP from ClinVar PMID:12353271; 6 more
- CRLF2 (cytokine receptor like factor 2): EXP from CTD PMID:19838194
- AICDA (activation induced cytidine deaminase): treatment, IEP PMID:19759560
- NUP214 (nucleoporin 214): EXP from CTD; IAGP from OMIM; IAGP from ClinVar PMID:25741868
- IL10 (interleukin 10): IEP PMID:21653647 | treatment, IEP PMID:15860861
- ITPA (inosine triphosphatase): treatment, IAGP PMID:22009189
- DPYD (dihydropyrimidine dehydrogenase): IAGP PMID:26846104 | disease progression, IAGP PMID:26846104
- CD79B (CD79b molecule): IEP PMID:21487112
- IKZF1 (IKAROS family zinc finger 1): EXP from CTD PMID:19684604; IAGP from ClinVar; IAGP PMID:24786325; 3 more
- CDKN2A (cyclin dependent kinase inhibitor 2A): EXP from CTD PMID:20453839 | disease progression, IAGP PMID:10090949; IEP PMID:25675863 | susceptibility, IAGP PMID:26104880
- DUX4 (double homeobox 4): EXP from CTD PMID:27776115
- PAX5 (paired box 5): EXP from CTD PMID:26214592; IAGP from ClinVar; IAGP from ClinVar PMID:25741868; 2 more | susceptibility, IAGP from OMIM
- CD40LG (CD40 ligand): ISO PMID:9292526
- RUNX1 (RUNX family transcription factor 1): EXP from CTD PMID:17255265
- KMT2A (lysine methyltransferase 2A): EXP from CTD PMID:24736461; ISS from MouseDO
- ABO (ABO, alpha 1-3-N-acetylgalactosaminyltransferase and alpha 1-3-galactosyltransferase): susceptibility, IAGP PMID:17065136
- IFNG (interferon gamma): susceptibility, IAGP PMID:21067287
- ERCC1 (ERCC excision repair 1, endonuclease non-catalytic subunit): IAGP PMID:16723154 | susceptibility, IAGP PMID:16435384
- IKZF3 (IKAROS family zinc finger 3): EXP from CTD PMID:23334668
- GH1 (growth hormone 1): treatment, IDA PMID:2494952
- UQCRH (ubiquinol-cytochrome c reductase hinge protein): IAGP from ClinVar; IAGP from OMIM; IAGP from ClinVar PMID:25741868
- MTRR (5-methyltetrahydrofolate-homocysteine methyltransferase reductase): EXP from CTD PMID:17136115 | susceptibility, IAGP PMID:17136115; IAGP PMID:23940529
- PRAME (PRAME nuclear receptor transcriptional regulator): severity, IEP PMID:27275197
- HLA-DQB1 (major histocompatibility complex, class II, DQ beta 1): IAGP PMID:22434102; IAGP PMID:9744491
- ERG (ETS transcription factor ERG): EXP from CTD PMID:27776115; IAGP from ClinVar PMID:27993330
- TAL1 (TAL bHLH transcription factor 1, erythroid differentiation factor): EXP from CTD; IAGP from ClinVar; IAGP from OMIM
- DHFR (dihydrofolate reductase): IEP PMID:9226157 | disease progression, IAGP PMID:19861437; IAGP PMID:22969948; IEP PMID:12972803
- RB1 (RB transcriptional corepressor 1): EXP from CTD PMID:23334668
- CD46 (CD46 molecule): IEP PMID:16353080
- BAX (BCL2 associated X, apoptosis regulator): EXP from CTD; IAGP from OMIM
- CREBBP (CREB binding lysine acetyltransferase): disease progression, IAGP PMID:25917266
- ETV6 (ETS variant transcription factor 6): EXP from CTD PMID:17255265
- KDM2B (lysine demethylase 2B): IEP PMID:21310926
- NT5C2 (5'-nucleotidase, cytosolic II): EXP from CTD PMID:23377183
- BCL2 (BCL2 apoptosis regulator): severity, IEP PMID:25982455
- MTR (5-methyltetrahydrofolate-homocysteine methyltransferase): disease progression, IAGP PMID:21618417; IAGP PMID:26605150 | susceptibility, IAGP PMID:15159311
- CYP2C8 (cytochrome P450 family 2 subfamily C member 8): EXP from CTD PMID:22674224
- HCK (HCK proto-oncogene, Src family tyrosine kinase): EXP from CTD PMID:17344919
- GPI (glucose-6-phosphate isomerase): IEP PMID:6589021
- ABCB1 (ATP binding cassette subfamily B member 1): EXP from CTD PMID:22674224 | susceptibility, IAGP PMID:22674224
- EPHX1 (epoxide hydrolase 1): EXP from CTD PMID:21983886 | susceptibility, IAGP PMID:19593802; IAGP PMID:21983886; IAGP PMID:22930568
- TTC12 (tetratricopeptide repeat domain 12): IDA PMID:17657212
- CDK6 (cyclin dependent kinase 6): EXP from CTD PMID:24736461
- CFB (complement factor B): IAGP PMID:6958349
- ARNT (aryl hydrocarbon receptor nuclear translocator): EXP from CTD PMID:22674224
- CYP1A2 (cytochrome P450 family 1 subfamily A member 2): EXP from CTD PMID:22674224
- PAG1 (phosphoprotein membrane anchor with glycosphingolipid microdomains 1): EXP from CTD PMID:23334668
- ABCG2 (ATP binding cassette subfamily G member 2 (JR blood group)): IEP PMID:12100141 | disease progression, IEP PMID:15521915
- FPGS (folylpolyglutamate synthase): EXP from CTD PMID:25013492
- HK1 (hexokinase 1): IDA PMID:21921332
- HOXD4 (homeobox D4): EXP from CTD PMID:15776434
- NSD2 (nuclear receptor binding SET domain protein 2): EXP from CTD PMID:24076604
- HLF (HLF transcription factor, PAR bZIP family member): EXP from CTD PMID:26214592
- VPREB1 (V-set pre-B cell surrogate light chain 1): EXP from CTD PMID:26214592
- NAT2 (N-acetyltransferase 2): EXP from CTD PMID:22200898 | susceptibility, IAGP PMID:21888617; IAGP PMID:25804798
- BCL2L1 (BCL2 like 1): IEP PMID:19020783 | treatment, IDA PMID:12469194
- CYP3A5 (cytochrome P450 family 3 subfamily A member 5): disease progression, IEP PMID:19650988 | susceptibility, IAGP PMID:22215203
- KDM3B (lysine demethylase 3B): IEP PMID:22615488
- H1-2 (H1.2 linker histone, cluster member): susceptibility, IAGP PMID:19806355
- TP53 (tumor protein p53): EXP from CTD PMID:23334668
- SNRPE (small nuclear ribonucleoprotein polypeptide E): severity, IEP PMID:23915977

Genes annotated directly: ISS from MouseDO (4):
- EZH2 (enhancer of zeste 2 polycomb repressive complex 2 subunit)
- LMO2 (LIM domain only 2)
- NOTCH3 (notch receptor 3)
- PTEN (phosphatase and tensin homolog)

Shown not to apply (13):
- ERCC2 : no association, IAGP PMID:19101034
- CYP1A1 : no association, IAGP PMID:16676594
- DPYD : no association, IAGP PMID:26846104
- NAT2 : no association, IAGP PMID:22215203
- XRCC1 : no association, IAGP PMID:19101034
- MTR : no association, IAGP PMID:22453148
- EPHX1 : no association, IAGP PMID:21983886; IAGP PMID:22200898
- TPMT : no association, IAGP PMID:22009189; IAGP PMID:24499706
- ITPA : no association, IAGP PMID:22009189
- CDKN2A : no association, IAGP PMID:9204978
- GSTP1 : no association, IAGP PMID:23979883
- GSTM1 : no association, IAGP PMID:12827651
- HFE : no association, IAGP PMID:10627122

Further genes annotated to more specific terms (143):
- ACOXL (acyl-CoA oxidase like)
- AHR (aryl hydrocarbon receptor)
- AKR1C3 (aldo-keto reductase family 1 member C3)
- APOE (apolipoprotein E)
- ATF7IP (activating transcription factor 7 interacting protein)
- ATM (ATM serine/threonine kinase)
- BCL10 (BCL10 immune signaling adaptor)
- BCL11A (BCL11 transcription factor A)
- BCL11B (BCL11 transcription factor B)
- BIRC5 (baculoviral IAP repeat containing 5)
- BMF (Bcl2 modifying factor)
- BMP6 (bone morphogenetic protein 6)
- BMPR1A (bone morphogenetic protein receptor type 1A)
- BRD2 (bromodomain containing 2)
- BTK (Bruton tyrosine kinase)
- C11orf21 (chromosome 11 open reading frame 21)
- CARD11 (caspase recruitment domain family member 11)
- CBL (Cbl proto-oncogene)
- CCDC50 (coiled-coil domain containing 50)
- CCN2 (cellular communication network factor 2)
- CCND3 (cyclin D3)
- CCR4 (C-C motif chemokine receptor 4)
- CCR7 (C-C motif chemokine receptor 7)
- CD163 (CD163 molecule)
- CD274 (CD274 molecule)
- CD28 (CD28 molecule)
- CD40 (CD40 molecule)
- CD5 (CD5 molecule)
- CD68 (CD68 molecule)
- CD80 (CD80 molecule)
- CDKN2B-AS1 (CDKN2B and CDKN2A antisense cis and trans regulatory RNA 1)
- CNOT3 (CCR4-NOT transcription complex subunit 3)
- CNTN2 (contactin 2)
- CPEB1 (cytoplasmic polyadenylation element binding protein 1)
- CSNK1A1 (casein kinase 1 alpha 1)
- CSNK2A1 (casein kinase 2 alpha 1)
- CSNK2B (casein kinase 2 beta)
- CTCF (CCCTC-binding factor)
- CTLA4 (cytotoxic T-lymphocyte associated protein 4)
- CXCR4 (C-X-C motif chemokine receptor 4)
- CYP2B6 (cytochrome P450 family 2 subfamily B member 6)
- DKC1 (dyskerin pseudouridine synthase 1)
- DNMT3B (DNA methyltransferase 3 beta)
- ERCC4 (ERCC excision repair 4, endonuclease catalytic subunit)
- F13A1 (coagulation factor XIII A chain)
- FARP2 (FERM, ARH/RhoGEF and pleckstrin domain protein 2)
- FBXW7 (F-box and WD repeat domain containing 7)
- FH (fumarate hydratase)
- FOXP3 (forkhead box P3)
- FYN (FYN proto-oncogene, Src family tyrosine kinase)
- GATA2 (GATA binding protein 2)
- GNAS (GNAS complex locus)
- GPR183 (G protein-coupled receptor 183)
- HMGA1 (high mobility group AT-hook 1)
- HNRNPA2B1 (heterogeneous nuclear ribonucleoprotein A2/B1)
- ICAM1 (intercellular adhesion molecule 1)
- ICOS (inducible T cell costimulator)
- IDO1 (indoleamine 2,3-dioxygenase 1)
- IFNA1 (interferon alpha 1)
- IFNA2 (interferon alpha 2)
- IGHV3-21 (immunoglobulin heavy variable 3-21)
- IL19 (interleukin 19)
- IL1A (interleukin 1 alpha)
- IL1B (interleukin 1 beta)
- IL1RN (interleukin 1 receptor antagonist)
- IL2 (interleukin 2)
- IL4 (interleukin 4)
- IL5 (interleukin 5)
- IL6 (interleukin 6)
- IL7R (interleukin 7 receptor)
- IRF8 (interferon regulatory factor 8)
- ISX (intestine specific homeobox)
- ITGA4 (integrin subunit alpha 4)
- JAK1 (Janus kinase 1)
- JAK3 (Janus kinase 3)
- KLRC4 (killer cell lectin like receptor C4)
- LEF1 (lymphoid enhancer binding factor 1)
- LILRA4 (leukocyte immunoglobulin like receptor A4)
- LMO1 (LIM domain only 1)
- LYL1 (LYL1 basic helix-loop-helix family member)
- MGA (MAX dimerization protein MGA)
- MIR143 (microRNA 143)
- MIR145 (microRNA 145)
- MS4A1 (membrane spanning 4-domains A1)
- MSH6 (mutS homolog 6)
- MTOR (mechanistic target of rapamycin kinase)
- MYB (MYB proto-oncogene, transcription factor)
- MYCN (MYCN proto-oncogene, bHLH transcription factor)
- NF1 (neurofibromin 1)
- NOTCH1 (notch receptor 1)
- NUP98 (nucleoporin 98 and 96 precursor)
- P2RX7 (purinergic receptor P2X 7)
- PALB2 (partner and localizer of BRCA2)
- PDGFRA (platelet derived growth factor receptor alpha)
- PECAM1 (platelet and endothelial cell adhesion molecule 1)
- PHF6 (PHD finger protein 6)
- PLCG1 (phospholipase C gamma 1)
- PLCG2 (phospholipase C gamma 2)
- PMAIP1 (phorbol-12-myristate-13-acetate-induced protein 1)
- POLB (DNA polymerase beta)
- PPP2R5C (protein phosphatase 2 regulatory subunit B'gamma)
- PRKCB (protein kinase C beta)
- PRKD2 (protein kinase D2)
- PTGS2 (prostaglandin-endoperoxide synthase 2)
- PTPN11 (protein tyrosine phosphatase non-receptor type 11)
- PTPN2 (protein tyrosine phosphatase non-receptor type 2)
- QPCT (glutaminyl-peptide cyclotransferase)
- RBL2 (RB transcriptional corepressor like 2)
- RPL10 (ribosomal protein L10)
- RPL11 (ribosomal protein L11)
- RPL5 (ribosomal protein L5)
- SF3B1 (splicing factor 3b subunit 1)
- SMARCA4 (SWI/SNF related BAF chromatin remodeling complex subunit ATPase 4)
- SP140 (SP140 nuclear body protein)
- SPI1 (Spi-1 proto-oncogene)
- STAT1 (signal transducer and activator of transcription 1)
- STAT3 (signal transducer and activator of transcription 3)
- STAT5A (signal transducer and activator of transcription 5A)
- STAT5B (signal transducer and activator of transcription 5B)
- STK11 (serine/threonine kinase 11)
- SUFU (SUFU negative regulator of hedgehog signaling)
- TCL1A (TCL1 family AKT coactivator A)
- TDO2 (tryptophan 2,3-dioxygenase)
- TERF2 (telomeric repeat binding factor 2)
- TES (testin LIM domain protein)
- TFPI (tissue factor pathway inhibitor)
- TFRC (transferrin receptor)
- THBD (thrombomodulin)
- TLX1 (T cell leukemia homeobox 1)
- TNF (tumor necrosis factor)
- TNFRSF10A (TNF receptor superfamily member 10a)
- TNFRSF11A (TNF receptor superfamily member 11a)
- TNFSF11 (TNF superfamily member 11)
- TNFSF13 (TNF superfamily member 13)
- TNFSF8 (TNF superfamily member 8)
- TOPBP1 (DNA topoisomerase II binding protein 1)
- TP73 (tumor protein p73)
- TYK2 (tyrosine kinase 2)
- VAV1 (vav guanine nucleotide exchange factor 1)
- VDR (vitamin D receptor)
- WT1 (WT1 transcription factor)
- ZEB2 (zinc finger E-box binding homeobox 2)
- ZFP36L2 (ZFP36 like 2 zinc finger CCCH-type)
